Organism: Homo sapiens
Source: Enrichr library DSigDB
Set type: genes related to a drug: targets, kinase assay hits, perturbation signatures and literature links
Resource: http://tanlab.ucdenver.edu/DSigDB/DSigDBv1.0/

Genes (37):
PLAT, MAPK3, PSIP1, ROCK2, SLC7A1, IL1B, PADI4, CYP1A2, ABCA1, AHR, VCP, UBA2, AURKB, GPX1, ALDH1A1, RHO, APAF1, DECR1, DNTT, SENP8, CASP3, SAE1, IL6, VDR, BCL2,
PPARG, LDHA, GSTO1, PLCG1, BDNF-AS, CYP3A4, UBE2I, MPO, MMP9, TNF, MBD2, TDP2

Set: edaravone BOSS
